Compound: (S)-ALAPROCLATE
Species: Homo sapiens
Database: DGIdb

Targets (4):
- CYP1A2 (cytochrome P450 family 1 subfamily A member 2): DTC
- CYP2C19 (cytochrome P450 family 2 subfamily C member 19): DTC
- CYP2D6 (cytochrome P450 family 2 subfamily D member 6 (gene/pseudogene)): DTC
- CYP3A4 (cytochrome P450 family 3 subfamily A member 4): DTC
